Organism: Homo sapiens
Source: Harmonizome dataset DisGeNET Gene-Disease Associations
Set type: disease
Association: gene-disease associations curated from genetic association studies
Measurement: genetic association by data aggregation from genome-wide association and other genetic association studies

Genes (22):
S100B, S100A1, ERBB2, KIT, ACACA, CXCR4, NFIB, DDX3X, KRT7, PRKD1, CD34, PRKD3, MKI67, CDKN2A, MIB1, SPTLC3, ETV6, MYB, BMS1, PRKD2, ANO1, ACKR3

Gene list: Polymorphous Low Grade Adenocarcinoma
Link: https://www.disgenet.org/browser/0/1/0/C1266086
